# FGR (FGR proto-oncogene, Src family tyrosine kinase)

Organism: Homo sapiens
Source: KEA3, HIPPIE library
Content: binding partners from HIPPIE

Interacting proteins (70):
- EPHA3 (EPH receptor A3)
- ARRB1 (arrestin beta 1)
- FASLG (Fas ligand)
- PLAUR (plasminogen activator, urokinase receptor)
- PIK3CA (phosphatidylinositol-4,5-bisphosphate 3-kinase catalytic subunit alpha)
- DOCK2 (dedicator of cytokinesis 2)
- DAB2 (DAB adaptor protein 2)
- CBL (Cbl proto-oncogene)
- NGEF (neuronal guanine nucleotide exchange factor)
- EPHB1 (EPH receptor B1)
- FGR (FGR proto-oncogene, Src family tyrosine kinase)
- DOK1 (docking protein 1)
- ABI1 (abl interactor 1)
- SHC2 (SHC adaptor protein 2)
- BTK (Bruton tyrosine kinase)
- LCK (LCK proto-oncogene, Src family tyrosine kinase)
- KHDRBS1 (KH RNA binding domain containing, signal transduction associated 1)
- PTK2 (protein tyrosine kinase 2)
- PIK3R2 (phosphoinositide-3-kinase regulatory subunit 2)
- PLD2 (phospholipase D2)
- BCAR1 (BCAR1 scaffold protein, Cas family member)
- EPHA7 (EPH receptor A7)
- IKBKG (inhibitor of nuclear factor kappa B kinase regulatory subunit gamma)
- SH3KBP1 (SH3 domain containing kinase binding protein 1)
- MET (MET proto-oncogene, receptor tyrosine kinase)
- PIK3CD (phosphatidylinositol-4,5-bisphosphate 3-kinase catalytic subunit delta)
- STAT3 (signal transducer and activator of transcription 3)
- HSP90AA1 (heat shock protein 90 alpha family class A member 1)
- HEXIM1 (HEXIM P-TEFb complex subunit 1)
- HCK (HCK proto-oncogene, Src family tyrosine kinase)
- PIK3R1 (phosphoinositide-3-kinase regulatory subunit 1)
- BLNK (B cell linker)
- SYK (spleen associated tyrosine kinase)
- ERBB2 (erb-b2 receptor tyrosine kinase 2)
- CCR3 (C-C motif chemokine receptor 3)
- YES1 (YES proto-oncogene 1, Src family tyrosine kinase)
- PLD1 (phospholipase D1)
- KIT (KIT proto-oncogene, receptor tyrosine kinase)
- INPP5D (inositol polyphosphate-5-phosphatase D)
- CD24 (CD24 molecule)
- DAPP1 (dual adaptor of phosphotyrosine and 3-phosphoinositides 1)
- NR1I2 (nuclear receptor subfamily 1 group I member 2)
- EPHA5 (EPH receptor A5)
- EPHB2 (EPH receptor B2)
- NCOA6 (nuclear receptor coactivator 6)
- CDK14 (cyclin dependent kinase 14)
- YWHAQ (tyrosine 3-monooxygenase/tryptophan 5-monooxygenase activation protein theta)
- CSK (C-terminal Src kinase)
- MAPK14 (mitogen-activated protein kinase 14)
- HSP90AB1 (heat shock protein 90 alpha family class B member 1)
- SLAMF1 (signaling lymphocytic activation molecule family member 1)
- EPHA6 (EPH receptor A6)
- CDK9 (cyclin dependent kinase 9)
- HCLS1 (hematopoietic cell-specific Lyn substrate 1)
- SNCA (synuclein alpha)
- PIK3CB (phosphatidylinositol-4,5-bisphosphate 3-kinase catalytic subunit beta)
- PIK3CG (phosphatidylinositol-4,5-bisphosphate 3-kinase catalytic subunit gamma)
- AR (androgen receptor)
- PLCG1 (phospholipase C gamma 1)
- SRC (SRC proto-oncogene, non-receptor tyrosine kinase)
- LARP7 (La ribonucleoprotein 7, transcriptional regulator)
- EGFR (epidermal growth factor receptor)
- WAS (WASP actin nucleation promoting factor)
- EPHA1 (EPH receptor A1)
- GNAI2 (G protein subunit alpha i2)
- PIK3R3 (phosphoinositide-3-kinase regulatory subunit 3)
- VAV2 (vav guanine nucleotide exchange factor 2)
- EGF (epidermal growth factor)
- CDK18 (cyclin dependent kinase 18)
- VDR (vitamin D receptor)
